# TG(22:0/20:3(5Z,8Z,11Z)/20:3n6)

Organism: Homo sapiens
Source: Harmonizome dataset HMDB Metabolites of Enzymes
Set type: metabolite
Association: protein-metabolite associations by manual literature curation
Measurement: association by literature curation

Genes (34):
APOA1, APOA4, APOA5, APOB, APOC3, APOE, CD36, CEL, CES1, CETP, CPT1A, CPT1B, CPT2, DGAT1, DGAT2, LIPA, LIPC, LIPE, LIPF, LIPG, LPL, MGLL, MOGAT1, MOGAT2, MOGAT3,
MTTP, P4HB, PLB1, PNLIP, PNLIPRP1, PNLIPRP2, PNPLA3, PNPLA4, SLC27A1

Link: http://www.hmdb.ca/metabolites/HMDB46569
